Set: BL406 (RFC3)
Species: Homo sapiens
Database: Harmonizome dataset NURSA Protein Complexes
Set type: protein complex
Association: protein-protein complex associations by identification of protein in complex recovered using IP-MS
Measurement: protein complex by immuno-precipitation followed by mass spectrometry

Genes (297):
ACTB, ACTBL2, ACTG1, ACTG2, ACTL6A, ACTN4, AFAP1, AHCY, AHNAK, ALX1, ALYREF, ANKRD40, ASH2L, BAZ1B, BBX, BLTP3B, C12orf43, C4A, CAD, CAPZB, CBX8, CCAR2, CCT2, CCT3, CCT4,
CCT7, CCT8, CD2BP2, CDC5L, CDK9, CDKN2AIP, CHD4, CHTOP, CLIP1, CLTC, CLTCL1, CPSF1, CPSF2, CPSF3, CPSF4, CPSF6, CPSF7, CREBBP, CSTF1, CSTF2, CSTF2T, CSTF3, CUL5, DARS1, DCD,
DDX17, DDX18, DDX21, DDX39A, DDX3X, DDX5, DDX51, DDX54, DHX15, DHX8, DHX9, DIDO1, DKC1, DNAJA1, DRC2, DSP, ECI2, EEF1A1, EEF1A2, EEF1B2, EEF1D, EEF1G, EFHB, EFTUD2, EIF4A1,
EIF4A3, ELAVL1, ELOB, ELOC, ENAH, EPRS1, ESCO2, EXOSC10, EXOSC6, FASN, FBL, FHL3, FIP1L1, FLNA, FLNC, FN1, FNBP1, GAR1, GCN1, GLYR1, GTF2H4, GTF2I, GTF2IRD1, H1-2, HCFC1,
HDLBP, HNRNPK, HNRNPM, HNRNPR, HNRNPU, HP1BP3, HSCB, HSD17B4, HSP90AA1, HSP90AB1, HSPA1A, HSPA1B, HSPA2, HSPA4, HSPA5, HSPA6, HSPA8, HSPB1, HSPD1, IARS1, IFT172, IFT52, IFT57, IFT70A, IFT74,
IGFBP3, IMP4, IQGAP1, KARS1, KDM1B, KNSTRN, KPNA2, KPNB1, LARS1, LIMCH1, LIMS2, LMNA, LMO7, LRP1, MAD1L1, MAGEB2, MAGED2, MAP7, MARS1, MATR3, MDC1, MIDEAS, MKI67, MTA2, MTREX,
MYH10, MYH9, MYL12B, MYL6, NAT10, NEBL, NFIA, NFIB, NFIC, NFIX, NMNAT1, NOLC1, NONO, NOP2, NOP56, NOP58, NPM1, NR2F2, NUCLEOLIN, NUDT21, NUMA1, NUP107, NUP85, NUP93, P4HA1,
PATL1, PBRM1, PCBP1, PCMT1, PCMTD1, PHF8, PHGDH, PKD1L1, PLEC, POLDIP3, POLR1A, POLR1B, POLR1C, POLR1E, POLR2E, PPP1CB, PPP1CC, PPP1R12A, PRDX1, PRKAR2A, PRPF19, PRPF6, PRPF8, PRRC2A, PSMB5,
PSMD2, PTBP1, PTBP3, QARS, RAB33B, RAB38, RAB5B, RAB5C, RAD50, RARS1, RAVER1, RBBP4, RBBP5, RBM15, RBM17, RBM25, RBM27, RBM28, RFC1, RFC2, RFC3, RFC4, RFC5, RPA1, RPL10A,
RPL11, RPL13, RPL13A, RPL14, RPL22, RPL7A, RPL8, RPLP0, RPLP2, RPS19, RPS3, RPS3A, RPS4X, RPS6, RPS8, RRP1B, RRP8, RUVBL1, RUVBL2, SEC16A, SEPTIN9, SMN2, SNU13, SPOUT1, SPTAN1,
SPTBN1, SQSTM1, ST13, SYMPK, TAF6, TARDBP, TBK1, TBL1XR1, TBL3, TCOF1, TCP1, THOC6, TLN1, TMOD3, TMPO, TOP1, TOP2A, TOP2B, TOX, TPM1, TPM3, TRIM21, TRIM28, TRIP12, TUBA1C,
TUBA3E, TUBA4A, TUBB, TUBB2A, TUBB3, TUBB4B, TUBB6, U2AF1, UBA52, UBQLN1, UBQLN4, URB1, URB2, UTP18, VIM, WDR33, WDR5, WRNIP1, WTAP, XPO1, ZC3H13, ZC3HAV1
